GO0005506 iron ion binding
Rattus norvegicus, miEAA, miRWalk GO mature

microRNAs (2):
- rno-miR-126a-3p
- rno-miR-126a-5p
